# Leber congenital amaurosis with early-onset deafness

Organism: Xenopus laevis
Source: Alliance of Genome Resources disease annotations
Evidence codes: IEA electronic annotation

A sensory system disease characterized by early-onset and severe photoreceptor and cochlear cell loss that has material basis in heterozygous mutation in the TUBB4B gene on chromosome 9q34.3.

Associated genes (2):
- tubb4b.S (tubulin beta 4B class IVb S homeolog): implicated via orthology, IEA based on TUBB4B (Hsa)
- tubb4b.L (tubulin beta 4B class IVb L homeolog): implicated via orthology, IEA based on TUBB4B (Hsa)

Identifier: DOID:0112240
Synonyms: LCAEOD; TUBB4B-related condition; TUBB4B-RELATED DISORDERS
Parent terms: is a autosomal dominant disease; is a Leber congenital amaurosis
